# HP_BRONCHIAL_WALL_THICKENING

Organism: Homo sapiens
Source: MSigDB 2026.2.Hs, Human Phenotype Ontology

Bronchial wall thickening. Radiological appearance of increased density around the walls of a bronchus or large bronchiole. This feature is thought to be related to edema involving the bronchial wall as well as the peribronchial interstitial space. If the cross section of a bronchus is captured in a radiograph or computed tomography image, it is said to have the appearance of a donut because of the central lucency representing the airway of the bronchus surrounded by a circular region of increased density. [https://orcid.org/0000-0002-4095-8489, PMID:10555672, PMID:928676]

Members (8):
HYDIN, FNIP1, PAK2, IFT56, SFTPC, AGR2, ABCA3, FLT3LG

Exact source: HP:0033542
